Organism: Homo sapiens
Source: miEAA, miRTarBase mature

microRNAs (37):
- hsa-miR-25-3p
- hsa-miR-1244
- hsa-miR-199a-3p
- hsa-miR-216b-3p
- hsa-miR-4699-3p
- hsa-miR-450b-5p
- hsa-miR-192-5p
- hsa-let-7f-5p
- hsa-miR-548aj-5p
- hsa-miR-582-5p
- hsa-miR-518a-5p
- hsa-miR-4642
- hsa-miR-548g-5p
- hsa-miR-144-3p
- hsa-miR-367-3p
- hsa-miR-32-5p
- hsa-miR-548f-5p
- hsa-miR-527
- hsa-miR-92a-3p
- hsa-miR-3129-5p
- hsa-miR-17-5p
- hsa-miR-363-3p
- hsa-miR-8064
- hsa-miR-1256
- hsa-miR-302c-5p
- hsa-miR-92b-3p
- hsa-miR-3655
- hsa-miR-215-5p
- hsa-miR-578
- hsa-miR-548x-5p
- hsa-miR-199b-3p
- hsa-miR-3143
- hsa-miR-548aw
- hsa-miR-543
- hsa-miR-1468-3p
- hsa-miR-101-3p
- hsa-miR-323a-3p

microRNA set: CNEP1R1
